# negative regulation of mesenchymal cell apoptotic process involved in metanephros development (GO:1900212)

Organism: Mus musculus
Source: miEAA, GO Annotations indirect mature

microRNAs (10):
mmu-miR-124-3p, mmu-miR-129-5p, mmu-miR-1962, mmu-miR-335-3p, mmu-miR-344g-3p, mmu-miR-3470a, mmu-miR-485-5p, mmu-miR-760-3p, mmu-miR-802-5p, mmu-miR-879-5p
